Set: hsa-miR-4642
Species: Homo sapiens
Database: Harmonizome dataset TargetScan Predicted Nonconserved microRNA Targets
Link: http://www.targetscan.org/cgi-bin/targetscan/vert_70/targetscan.cgi?mirg=hsa-miR-4642
Set type: microRNA
Association: target gene-microRNA associations predicted using nonconserved miRNA seed sequences
Measurement: association by computational motif search

Genes (329):
CCDC25, ARMCX1, CDH20, MRPL24, CDKN1B, COX7B, NAXE, TASOR2, MRPS18C, ATPSCKMT, ARMC10, AUH, ALKBH8, F2RL1, HIF1A, AIFM2, TMEM132C, ZFP69, CYP51A1, SNRNP40, FAM199X, HOXD13, NIF3L1, MAGEB1, STAR,
POLR3F, CABLES2, ANKRD10, ACTRT3, SLC35E4, GRM5, NUDT13, DENND6A, MYOCD, ADGRF5, ME3, RBFOX1, AK3, GNAQ, ELAC2, NPNT, WASF2, POLG, TBC1D8, SSU72, WARS2, RNF40, KICS2, RPS6KA5, SMCO3,
METTL13, RARB, LHFPL5, EXT2, OPHN1, DNAJC16, CHRNA3, GADD45A, CRBN, CD24, LMAN2L, CUZD1, CD19, PANK3, PHF7, PCSK1, ZNF823, GFRA1, PRDM4, PHACTR1, GNRHR, MOCS1, GRIN2A, TSHR, CCL14,
SASH1, POLE, C1QL3, CRTC2, PPAT, TSPAN18, INSYN2B, SHISA4, ENOX2, PROM1, DOLPP1, MBP, MYD88, ARHGAP42, PSTPIP2, ZZEF1, FOXD4L1, USP4, PER2, SPATA31D3, MRPS27, TTC39A, AMPD3, PYCR2, ZMIZ2,
SYT5, WWTR1, TRAPPC9, YKT6, EXPH5, SPATA31D4, GALNT9, HMGB3, ALPL, SLC7A8, TLR8, FAM20C, RBM19, JPT2, PPP4R1, SLC41A2, GIT2, RNF186, FAM241B, HILPDA, SACK1A, CDK19, FOXD4, NXPH3, GATA3,
SERTM1, SNN, WDR72, MAPK11, UNC13C, PLEKHB2, SLC25A34, SLC7A2, SGMS1, STC1, DCAF4L1, SUPT6H, ZC3H11A, SPECC1L, ZNF33A, INTS6, DERL3, NYAP1, SRPRB, EPHB3, ABRAXAS2, GFI1B, SEMA4F, F2RL3, PKDREJ,
WDR43, CMTM8, DLG1, SLITRK6, SLC38A5, KDM4C, DNTT, ZFTA, ZC3H13, ZNF33B, TAF7L, ZNF48, GNAT1, RPL9, PLA2R1, FOXD4L6, NCBP3, FYRD1, BICRA, PPP1R2, FOXD4L3, TMCC1, PYHIN1, GJB4, SPRY3,
KIF1A, MXD3, OTUD1, SLC5A5, GHR, SAMD9, SLC60A1, DMP1, TIMP2, SPRY1, CDC42EP4, PSMA6, YY2, SEC23IP, TANC1, NETO2, SPATA31F1, ZNF280C, DUSP10, CXCL8, GDAP1, SH3BGRL, SCARA5, GANC, ZNF407,
LANCL3, CLP1, SEC11A, CCR8, SSBP3, POPDC3, INPP5D, CYB561A3, SRRM3, ANGPTL5, RRBP1, PDE8A, CATSPERT, DCAF8L1, SAXO2, TMEM33, DNMBP, ZC3HAV1, SLC38A2, ZNF726, GOLGA7, SORBS2, DNAJC9, LARS2, OSBPL9,
IL1RAP, ABCG8, ZBTB35, AMPH, DMAC2L, ST6GAL1, RPH3A, GRIA2, XG, PILRA, KCTD14, FAM110C, EZR, NCOR1, CDC37, GAL3ST4, CCDC149, MFAP3L, SHC1, PM20D2, RAVER1, TNFSF13B, KY, RTF1, CD22,
TMEM98, DLC1, ADI1, PCF11, PRKN, HLA-DMA, RPUSD4, MTRNR2L3, RMDN3, ITGA1, BMPR1A, FGGY, GBP5, MIER1, PIGX, UBE2G2, CD52, LHX6, TWIST2, TWNK, SAMTOR, LINC02902, YAF2, TERF1, ETFA,
SH3RF2, EPB41L2, PCNA, RFFL, PLPP3, SMIM17, HNRNPA1, MS4A2, GON7, SOBP, MIEN1, TMEM252, AUTS2, ANKDD1A, TMEM203, NCOA3, SPATA4, DOK3, FUT9, RALYL, IPO5, RGPD1, CLIP1, ZFP82, ALDH8A1,
CACNG8, ANXA8, PTBP3, RALA, ANXA8L1, DRC8, ATCAY, GFM2, POGZ, VXN, TRIM13, CD1C, SLC6A2, LAPTM5, PLPP5, FAM111B, PRR13, CTNNA1, ZNF783, GABRB3, OPN3, NDUFB3, ARPC5, CBX3, LGALS8,
PARD6B, GAPT, GLO1, ZPBP
